GO term: negative regulation of regulatory T cell differentiation
Species: Rattus norvegicus
Database: Gene Ontology annotations
Description: Any process that stops, prevents, or reduces the rate of differentiation of regulatory T cells.
Identifier: GO:0045590
Synonyms: down regulation of regulatory T cell differentiation; down-regulation of regulatory T cell differentiation; downregulation of regulatory T cell differentiation; negative regulation of regulatory T lymphocyte differentiation; negative regulation of regulatory T-cell differentiation; negative regulation of regulatory T-lymphocyte differentiation
Parent terms: is a negative regulation of T cell differentiation; is a regulation of regulatory T cell differentiation
Regulates: negatively regulates regulatory T cell differentiation
Aspect: biological process
Evidence codes: IBA biological aspect of ancestor; IEA electronic annotation; IMP mutant phenotype; ISO sequence orthology; ISS sequence or structural similarity

Genes annotated directly (9):
- Cd44 (CD44 molecule): involved in, ISO
- Ctla4 (cytotoxic T-lymphocyte-associated protein 4): involved in, IBA; IEA; ISO
- Hspb1 (heat shock protein family B (small) member 1): involved in, IMP PMID:30287503
- Irf1 (interferon regulatory factor 1): involved in, ISS; ISO
- Lag3 (lymphocyte activating 3): involved in, ISS; IEA; ISO
- Mdk (midkine): involved in, ISS; IEA; ISO
- Mir21 (microRNA 21): involved in, ISO
- Mir30b (microRNA 30b): involved in, ISO
- Tnfsf4 (TNF superfamily member 4): involved in, IEA; ISO
